GO term: actin filament bundle retrograde transport
Species: Mus musculus
Database: Gene Ontology annotations
Description: A process of actin filament bundle distribution that results in the arrangement of actin filament bundles from the periphery toward the interior of the cell.
Identifier: GO:0061573
Parent terms: is a actin filament bundle distribution
Aspect: biological process
Evidence codes: ISO sequence orthology; ISS sequence or structural similarity

Genes annotated directly (1):
- Shtn1 (shootin 1): involved in, ISS; ISO
